negative regulation of oligodendrocyte progenitor proliferation
Danio rerio, Gene Ontology annotations

Any process that stops or decreases the rate or extent of oligodendrocyte progenitor proliferation.

Identifier: GO:0070446
Synonyms: negative regulation of oligodendrocyte precursor proliferation
Parent terms: is a negative regulation of gliogenesis; is a regulation of oligodendrocyte progenitor proliferation; is a negative regulation of neural precursor cell proliferation
Regulates: negatively regulates oligodendrocyte progenitor proliferation
Aspect: biological process
Evidence codes: ISS sequence or structural similarity

Genes annotated directly (1):
- sirt2 (sirtuin 2 (silent mating type information regulation 2, homolog) 2 (S. cerevisiae)): involved in, ISS
